Organism: Homo sapiens
Source: miEAA, miRTarBase mature

microRNAs (1):
hsa-miR-335-5p

microRNA set: MGAT3
